Phalcoboenus australis: curated Gene Ontology annotations
Source: UniProt-GOA
Evidence codes: ISS sequence or structural similarity

mitochondrial inner membrane (cellular component, GO:0005743)
- MT-CYB (Cytochrome b): located in, ISS
